PMC10210466-12964 2023 1126 MOESM2 ESM.xlsx-HCQ up-Unnamed 1
Homo sapiens, Enrichr library Rummagene signatures

Study: PMC10210466
Set type: gene sets mined from supplementary tables of open-access papers
Resource: https://rummagene.com/

Labelled up (39):
GLG1, PSAP, SQSTM1, SLC26A11, SLC39A1, SPPL2A, WBP2, BRI3, GPNMB, TSKU, SPINT2, BPNT2, STX6, CTSD, GPRC5A, NDFIP1, RNF167, LRRC8D, TMEM59, GOSR1, ERGIC1, ATP6V0A2, SCARB2, TMEM106B, CPD,
TSPAN3, MYCBP, GABARAPL2, GINM1, ITM2B, SPTLC1, FTH1, LRP10, GRN, HGS, NPC1, VAMP7, PPT1, TMEM87A
